# Thyroxine measurement

Organism: Homo sapiens
Source: DisGeNET, all sources
Class: Laboratory Procedure

Score 0.1 to 0.3 (24):
DIO1 DIO2 EPHB2 ERBB4 MAPK12 LHX3 PSMF1 NCOR1 USP3 SLC17A4 SLCO1B1 LPCAT2 TMEM74B STARD9 NUCKS1 SLC22A9 ACMSD GLIS3 CCNT2-AS1 USP3-AS1 LRRC37A7P LINC01301 LINC01206 PTCSC2

UMLS: C0202231
